Organism: Rattus norvegicus
Source: Gene Ontology annotations
Aspect: biological process
Evidence codes: IBA biological aspect of ancestor; ISO sequence orthology

Genes annotated directly (1):
- Cmah (cytidine monophospho-N-acetylneuraminic acid hydroxylase): acts upstream of or within, ISO | involved in, IBA

Further genes annotated to more specific terms (4):
- Cmas (cytidine monophosphate N-acetylneuraminic acid synthetase)
- Gne (glucosamine (UDP-N-acetyl)-2-epimerase/N-acetylmannosamine kinase)
- Nanp (N-acetylneuraminic acid phosphatase)
- Nans (N-acetylneuraminate synthase)

GO term: CMP-N-acetylneuraminate metabolic process
The chemical reactions and pathways involving CMP-N-acetylneuraminate, a substance composed of 5-(acetylamino)-3,5-dideoxy-D-glycero-D-galacto-non-3-ulosonic acid in glycosidic linkage with cytidine monophosphate.
Identifier: GO:0046381
Synonyms: CMP-N-acetylneuraminate metabolism
Parent terms: is a nucleotide-sugar metabolic process
Child terms with annotated genes: CMP-N-acetylneuraminate biosynthetic process (4)
